microRNA set: GO0005672 transcription factor tfiia complex
Species: Homo sapiens
Database: miEAA, miRWalk GO mature

microRNAs (9):
hsa-miR-146a-5p, hsa-miR-16-5p, hsa-miR-21-5p, hsa-miR-24-3p, hsa-miR-26b-5p, hsa-miR-424-5p, hsa-miR-615-3p, hsa-miR-9-5p, hsa-miR-96-5p
